# Creutzfeldt-Jakob disease

Organism: Mus musculus
Source: Alliance of Genome Resources disease annotations
Evidence codes: IEA electronic annotation; TAS traceable author statement

A rare transmissible encephalopathy most prevalent between the ages of 50 and 70 years. Affected individuals may present with sleep disturbances, personality changes, ATAXIA; APHASIA, visual loss, weakness, muscle atrophy, MYOCLONUS, progressive dementia, and death within one year of disease onset. A familial form exhibiting autosomal dominant inheritance and a new variant CJD (potentially associated with ENCEPHALOPATHY, BOVINE SPONGIFORM) have been described. Pathological features include prominent cerebellar and cerebral cortical spongiform degeneration and the presence of PRIONS. (From N Engl J Med, 1998 Dec 31;339(27))

Associated genes (24):
- Ptgs2 (prostaglandin-endoperoxide synthase 2): marker via orthology, IEA based on PTGS2 (Hsa)
- Ptgs1 (prostaglandin-endoperoxide synthase 1): marker via orthology, IEA based on PTGS1 (Hsa)
- Nefl (neurofilament, light polypeptide): marker via orthology, IEA based on NEFL (Hsa)
- Prnp (prion protein): implicated, TAS PMID:22072968; TAS PMID:19038218; TAS (Tg(Prnp*D177N*M128V)A21Rchi) PMID:19038218; 2 more | implicated via orthology, IEA based on PRNP (Hsa)
- Gucy1b1 (guanylate cyclase 1, soluble, beta 1): marker via orthology, IEA based on GUCY1B1 (Hsa)
- Serpina3b (serine (or cysteine) peptidase inhibitor, clade A, member 3B): marker via orthology, IEA based on SERPINA3 (Hsa)
- Eif2ak2 (eukaryotic translation initiation factor 2-alpha kinase 2): implicated via orthology, IEA based on EIF2AK2 (Hsa)
- Ywhag (tyrosine 3-monooxygenase/tryptophan 5-monooxygenase activation protein, gamma polypeptide): marker via orthology, IEA based on YWHAG (Hsa)
- Galc (galactosylceramidase): marker via orthology, IEA based on GALC (Hsa)
- Snca (synuclein, alpha): marker via orthology, IEA based on SNCA (Hsa)
- Nefh (neurofilament, heavy polypeptide): marker via orthology, IEA based on NEFH (Hsa)
- H2-Ab1 (histocompatibility 2, class II antigen A, beta 1): implicated via orthology, IEA based on HLA-DQB1 (Hsa)
- Serpina3a (serine (or cysteine) peptidase inhibitor, clade A, member 3A): marker via orthology, IEA based on SERPINA3 (Hsa)
- Serpina3j (serine (or cysteine) peptidase inhibitor, clade A (alpha-1 antiproteinase, antitrypsin), member 3J): marker via orthology, IEA based on SERPINA3 (Hsa)
- Serpina3n (serine (or cysteine) peptidase inhibitor, clade A, member 3N): marker via orthology, IEA based on SERPINA3 (Hsa)
- Serpina3m (serine (or cysteine) peptidase inhibitor, clade A, member 3M): marker via orthology, IEA based on SERPINA3 (Hsa)
- Stx1a (syntaxin 1A (brain)): implicated via orthology, IEA based on STX1A (Hsa)
- Serpina3i (serine (or cysteine) peptidase inhibitor, clade A, member 3I): marker via orthology, IEA based on SERPINA3 (Hsa)
- Serpina3f (serine (or cysteine) peptidase inhibitor, clade A, member 3F): marker via orthology, IEA based on SERPINA3 (Hsa)
- Serpina3g (serine (or cysteine) peptidase inhibitor, clade A, member 3G): marker via orthology, IEA based on SERPINA3 (Hsa)
- Mapt (microtubule-associated protein tau): marker via orthology, IEA based on MAPT (Hsa)
- Serpina3k (serine (or cysteine) peptidase inhibitor, clade A, member 3K): marker via orthology, IEA based on SERPINA3 (Hsa)
- Serpina3c (serine (or cysteine) peptidase inhibitor, clade A, member 3C): marker via orthology, IEA based on SERPINA3 (Hsa)
- S100b (S100 protein, beta polypeptide, neural): marker via orthology, IEA based on S100B (Hsa)

Shown not to apply (1):
- Prnp : not implicated, TAS (Prnp<tm1Edin>) PMID:10581259; TAS (Prnp<tm1Rcm>) PMID:9462739; TAS (Prnp<tm1Miy>) PMID:7494265; 1 more

Identifier: DOID:11949
Synonyms: CJD; Creutzfeldt Jacob Disease; Creutzfeldt Jacob syndrome; Creutzfeldt-Jakob syndrome; familial Creutzfeldt Jakob disease; familial Creutzfeldt-Jakob diseases
Parent terms: is a dementia; is a prion disease
